# TGIF2LY (TGFB induced factor homeobox 2 like Y-linked)

Organism: Homo sapiens
Source: ChEA3 tissue library, lymphatic
Content: genes co-expressed with the factor in samples of this tissue

Co-expressed genes (300):
CTB-187L3.1, POLR3KP1, RP11-432M8.3, RP11-432M8.2, OR4A17P, OR5AL1, MTND1P18, WARS2P1, C2orf69P4, LCE4A, RP11-736K12.1, RP11-265D19.8, GAPDHP53, RP11-748H22.2, S100A7P3, SETD6P1, ZYG11AP1, AP000435.3, OR7K1P, RP11-719L21.1, OR4F14P, HNF4GP1, AC079395.1, RARRES2P6, CTD-2062O1.1,
RP11-468N14.4, TSPY13P, BPY2DP, KRTAP9-8, SS18L2P2, OR5V1, TSPY12P, RP11-178A10.3, OR4A1P, RP11-196G18.1, RP11-119F7.6, RP11-361A23.2, RP5-1108M17.5, RP5-1193P9.4, DUX4L21, AC011225.1, RBMY2CP, RBMY2DP, RP11-478L17.1, OR4M2, AC037482.2, DEFB115, RBMY2AP, OR51F3P, RP11-498M14.2,
RP11-108F14.1, AC010492.4, CSTP2, ATG4AP1, CDY17P, CTD-2054H24.1, RP11-769N22.2, RP11-485B17.5, AC013467.1, AC138623.1, RP11-76E17.1, RP11-419L9.1, RP11-1325J9.1, RP11-427G18.1, USP9YP18, KRTAP9-12P, RP11-340I6.11, CT47A6, RP11-791G16.5, AC000111.5, GRAMD4P5, DEFB134, RBMY2KP, RP11-144A16.4, NF1P3,
CTB-118P15.3, LCE3B, PYY3, TSPY16P, IGLVIV-66-1, RP4-630C24.1, RP11-536C10.2, OR6C70, ZNF863P, CH17-223I5.10, AC062016.1, RP11-756P10.1, CTD-2267G17.2, KRTAP19-6, RP11-528M18.3, RP5-1012F16.2, RP11-395B20.2, PRYP2, RP11-290L1.7, LARP7P3, DEFB114, RP11-232A1.2, SPANXN3, VN1R13P, RP11-19H6.1,
RP11-374I15.1, WBP1LP4, RP4-555N2.4, RP1-101K10.4, RP11-373D7.1, TAF9P1, TAF9P2, RP4-813F11.3, AL591704.7, RP11-444K7.8, KRTAP9-11P, AC004006.2, MORF4L1P6, XKRYP4, XKRYP5, AC023274.4, RP11-683L23.6, KRTAP21-3, RP11-776A13.2, AC083760.1, RP11-548K12.13, TSPY18P, TSPY19P, YME1L1P1, AC083939.1,
OR4A7P, AC027124.3, RP11-315O8.1, NMNAT1P5, RP11-463M14.1, CTD-2206N4.5, OR5D15P, RP11-775A1.2, AC008834.2, DEFB108D, OR2U1P, TSPY11P, PGBD4P4, VN1R71P, GPM6BP3, AC010154.2, OR6C73P, IGHD3OR15-3A, IGHD3OR15-3B, RP11-517B11.6, OR2U2P, RP11-285A15.1, XKRYP3, XKRYP6, RP1-81D8.6,
CDY3P, GEMIN2P1, AC092170.1, RP11-180I4.1, RP11-157E21.2, REREP2Y, AC011431.1, RP1-107N3.2, RP11-365P13.6, CH17-223I5.1, RP11-575M4.1, RP11-136B18.1, RP11-390C19.1, ARL2BPP1, KRTAP3-4P, KRTAP20-3, RP11-436P7.1, CTD-2008P7.7, LCN1P2, RP11-529A4.5, RP11-609L23.3, RPS27P1, ZNF736P2Y, RP1-21P18.1, RP11-227H4.1,
CTD-2230M5.1, RP11-380I20.2, SLC20A1P3, RP11-161P17.2, GXYLT1P1, RP1-52J10.9, RP11-352B15.5, RCC2P2, OFD1P11Y, RP11-344N17.13, RP11-424E7.5, SMCO4P1, AL591704.9, RP1-43O17.1, RP11-636N17.1, AC017019.1, RP1-298M8.1, RP11-31A23.1, REXO1L3P, RP11-18O11.1, MTCO2P32, EXTL2P1, RP11-464I4.1, RP5-998G20.1, SSU72L1,
RP11-863N1.4, AC010518.3, RP11-42I10.3, TSEN15P3, RP11-809F4.4, RP1-281E18.1, RP11-589F4.2, RP5-866L20.2, CYCSP30, RP13-362E11.3, IFNA12P, AC013442.1, MOB1AP1, TRAPPC2P3, AC010095.6, CTD-2526L21.2, RP11-196I18.2, RP11-1079J22.1, YWHAEP4, RP11-402D21.3, ELOCP20, OOSP1P1, RP11-101E5.2, MAS1LP2, RP5-1068H6.1,
OR4K4P, AC006070.12, RP11-483E23.9, TPMTP4, GLUD1P5, RP11-312B18.1, AC005626.3, RP11-213L8.1, RP11-385N17.3, AC007064.22, B3GNT2P1, USP9YP6, H2ACP1, PNPLA4P1, RP11-449I17.9, MRPS5P3, OFD1P3Y, AC105443.2, CTB-60E11.12, OR8I4P, AC005794.1, AC009237.6, IGKV2-38, DYNLL1P5, KRTAP2-5P,
OFD1P16Y, PRRC2CP1, RP11-432M8.6, RP11-557B9.1, RP11-16O13.1, RP11-373F14.2, CTD-2526A2.6, AP000648.6, OR8I1P, RP11-370P15.1, RP4-724P12.2, TRAPPC2P7, DUX4L20, DUX4L22, DUX4L23, DUX4L24, RP11-65E10.1, GAPDHP57, CTD-2200P10.3, SOCS2P1, RP11-26F2.2, CYP2C56P, BOD1P2, RP11-368M16.8, RP11-716D19.1,
DUX4L25, RP11-393M18.5, TRMT112P2, RP11-796L2.1, AC004866.1, AC073465.2, DLGAP5P1, GNG5P1, RP11-218D6.3, RP11-760D2.9, GRPEL2P1, RP11-651H2.1, TIMM9P3, EIF4A3P1, CTD-2194M22.1, OR6C72P, RP11-78E6.1, AC006160.8, FAM90A21P, RP11-2P2.1, RP11-50O21.1, RP11-536C10.22, ARAFP3, XXYAC-YR12DB5.1, RP11-183C12.1
